GO term: heme import across plasma membrane
Species: Schizosaccharomyces pombe
Database: Gene Ontology annotations
Description: The directed movement of heme from outside of a cell, across the plasma membrane and into the cytosol.
Identifier: GO:1904334
Parent terms: is a heme transmembrane transport; is a iron ion import across plasma membrane; is a heme import into cell
Aspect: biological process
Evidence codes: IMP mutant phenotype

Genes annotated directly (1):
- str3 (siderophore-Fe(3+) transporter Str3): involved in, IMP PMID:29549126
